G protein activity
Arabidopsis thaliana, Gene Ontology annotations

A molecular function regulator that cycles between active GTP-bound and inactive GDP-bound states. In its active state, binds to a variety of effector proteins to regulate cellular processes. Intrinsic GTPase activity returns the G protein to its GDP-bound state. The return to the GDP-bound state can be accelerated by the action of a GTPase-activating protein (GAP).

Identifier: GO:0003925
Synonyms: signaling G protein activity
Parent terms: is a GTPase activity; is a molecular function regulator activity
Aspect: molecular function
Evidence codes: IBA biological aspect of ancestor; IEA electronic annotation

Genes annotated directly: enables, IEA (18):
EHD1, ARF1A1C, RAC6, RAC10, ROP9, ROP2, ROP1, AT3G62560, EHD2, ARAC5, RAC2, SARA1A, ARAC1, ARAC9, SAR1B, SAR2, RAC3, ROP10

Genes annotated directly: enables, IBA (4):
- XLG3 (extra-large GTP-binding protein 3)
- GP ALPHA 1 (G protein alpha subunit 1)
- XLG2 (extra-large GTP-binding protein 2)
- XLG1 (extra-large G-protein 1)
